Organism: Homo sapiens
Source: miEAA, GO Annotations indirect mature

microRNAs (90):
- hsa-miR-103b
- hsa-miR-1226-5p
- hsa-miR-124-3p
- hsa-miR-1266-5p
- hsa-miR-127-5p
- hsa-miR-1293
- hsa-miR-1304-5p
- hsa-miR-16-5p
- hsa-miR-1827
- hsa-miR-1909-3p
- hsa-miR-3126-5p
- hsa-miR-3151-5p
- hsa-miR-3160-3p
- hsa-miR-3174
- hsa-miR-3194-3p
- hsa-miR-323a-5p
- hsa-miR-328-5p
- hsa-miR-335-5p
- hsa-miR-3612
- hsa-miR-363-5p
- hsa-miR-3659
- hsa-miR-3664-3p
- hsa-miR-3978
- hsa-miR-4257
- hsa-miR-4433a-3p
- hsa-miR-4433b-3p
- hsa-miR-4443
- hsa-miR-4447
- hsa-miR-4472
- hsa-miR-4483
- hsa-miR-4487
- hsa-miR-4510
- hsa-miR-4518
- hsa-miR-4533
- hsa-miR-4651
- hsa-miR-4658
- hsa-miR-4747-5p
- hsa-miR-4768-3p
- hsa-miR-491-5p
- hsa-miR-518a-5p
- hsa-miR-5196-5p
- hsa-miR-527
- hsa-miR-548an
- hsa-miR-558
- hsa-miR-5691
- hsa-miR-574-5p
- hsa-miR-584-3p
- hsa-miR-603
- hsa-miR-608
- hsa-miR-6127
- hsa-miR-6129
- hsa-miR-6130
- hsa-miR-6133
- hsa-miR-615-3p
- hsa-miR-650
- hsa-miR-6722-3p
- hsa-miR-6728-3p
- hsa-miR-6734-5p
- hsa-miR-6742-5p
- hsa-miR-6745
- hsa-miR-6752-5p
- hsa-miR-6782-5p
- hsa-miR-6790-5p
- hsa-miR-6795-5p
- hsa-miR-6796-5p
- hsa-miR-6804-5p
- hsa-miR-6805-3p
- hsa-miR-6808-5p
- hsa-miR-6828-3p
- hsa-miR-6834-5p
- hsa-miR-6835-3p
- hsa-miR-6842-5p
- hsa-miR-6847-5p
- hsa-miR-6854-5p
- hsa-miR-6875-5p
- hsa-miR-6880-5p
- hsa-miR-6885-5p
- hsa-miR-6887-5p
- hsa-miR-6893-5p
- hsa-miR-7-5p
- hsa-miR-7109-5p
- hsa-miR-7110-5p
- hsa-miR-767-3p
- hsa-miR-769-3p
- hsa-miR-7847-3p
- hsa-miR-8080
- hsa-miR-8485
- hsa-miR-875-3p
- hsa-miR-940
- hsa-miR-9500

microRNA set: sarcoplasm (GO:0016528)
